Organism: Mus musculus
Source: TransmiR v3, literature

Activated microRNAs (15):
- mmu-mir-200a: PMID 25122764
- mmu-mir-335: PMID 24927531
- mmu-mir-200b: PMID 25122764
- mmu-mir-93: PMID 24927531
- mmu-mir-17: feedback loop; PMID 24927531
- mmu-mir-19b-1: PMID 24927531
- mmu-mir-20a: feedback loop; PMID 24927531
- mmu-mir-200c: PMID 23863486
- mmu-mir-18a: PMID 24927531
- mmu-mir-429: PMID 25122764
- mmu-mir-92a-1: PMID 24927531
- mmu-mir-25: PMID 24927531
- mmu-mir-19a: PMID 24927531
- mmu-mir-141: PMID 23863486
- mmu-mir-423: PMID 24927531

Repressed microRNAs (7):
- mmu-mir-503: PMID 26055324
- mmu-mir-15b: PMID 26055324
- mmu-mir-23b: PMID 26055324
- mmu-mir-23a: LS-8, ChIP, Luciferase reporter assay; PMID 37806494
- mmu-mir-24-2: LS-8, ChIP, Luciferase reporter assay; PMID 37806494
- mmu-mir-31: Sol8, ChIP; PMID 29641992
- mmu-mir-27a: LS-8, ChIP, Luciferase reporter assay; PMID 37806494

microRNAs reported both ways (1):
- mmu-mir-106b: PMID 26055324, 24927531

Transcription factor: Pitx2 (paired-like homeodomain transcription factor 2)
